# PMC4468903-ncomms8330-s1.pdf-5-RFX3 RFX3

Organism: Homo sapiens
Source: Enrichr library Rummagene transcription factors
Set type: gene sets mined from supplementary tables of open-access papers
Resource: https://rummagene.com/

Genes (13):
- ZFAND5 (zinc finger AN1-type containing 5)
- ZNF462 (zinc finger protein 462)
- HNRNPK (heterogeneous nuclear ribonucleoprotein K)
- FEM1C (fem-1 homolog C)
- RNF38 (ring finger protein 38)
- CKMT2 (creatine kinase, mitochondrial 2)
- NFIL3 (nuclear factor, interleukin 3 regulated)
- KCMF1 (potassium channel modulatory factor 1)
- RASA1 (RAS p21 protein activator 1)
- ARRDC3 (arrestin domain containing 3)
- CHD1 (chromodomain helicase DNA binding protein 1)
- CDC37L1 (cell division cycle 37 like 1, HSP90 cochaperone)
- GNAQ (G protein subunit alpha q)

Study: PMC4468903
